Temsirolimus
Homo sapiens, DSigDB

Evidence: PubChem bioassay activity

Targets (1):
- ESR1 (estrogen receptor 1): Potency 23.7101 uM
